TG(22:1(13Z)/14:1(9Z)/18:4(6Z,9Z,12Z,15Z))
Homo sapiens, Harmonizome dataset HMDB Metabolites of Enzymes

Link: http://www.hmdb.ca/metabolites/HMDB51538
Set type: metabolite
Association: protein-metabolite associations by manual literature curation
Measurement: association by literature curation

Genes (34):
- APOA1 (apolipoprotein A1)
- APOA4 (apolipoprotein A4)
- APOA5 (apolipoprotein A5)
- APOB (apolipoprotein B)
- APOC3 (apolipoprotein C3)
- APOE (apolipoprotein E)
- CD36 (CD36 molecule (CD36 blood group))
- CEL (carboxyl ester lipase)
- CES1 (carboxylesterase 1)
- CETP (cholesteryl ester transfer protein)
- CPT1A (carnitine palmitoyltransferase 1A)
- CPT1B (carnitine palmitoyltransferase 1B)
- CPT2 (carnitine palmitoyltransferase 2)
- DGAT1 (diacylglycerol O-acyltransferase 1)
- DGAT2 (diacylglycerol O-acyltransferase 2)
- LIPA (lipase A, lysosomal acid type)
- LIPC (lipase C, hepatic type)
- LIPE (lipase E, hormone sensitive type)
- LIPF (lipase F, gastric type)
- LIPG (lipase G, endothelial type)
- LPL (lipoprotein lipase)
- MGLL (monoglyceride lipase)
- MOGAT1 (monoacylglycerol O-acyltransferase 1)
- MOGAT2 (monoacylglycerol O-acyltransferase 2)
- MOGAT3 (monoacylglycerol O-acyltransferase 3)
- MTTP (microsomal triglyceride transfer protein)
- P4HB (prolyl 4-hydroxylase subunit beta)
- PLB1 (phospholipase B1)
- PNLIP (pancreatic lipase)
- PNLIPRP1 (pancreatic lipase related protein 1)
- PNLIPRP2 (pancreatic lipase related protein 2 (gene/pseudogene))
- PNPLA3 (patatin like domain 3, 1-acylglycerol-3-phosphate O-acyltransferase)
- PNPLA4 (patatin like domain 4, phospholipase and triacylglycerol lipase)
- SLC27A1 (solute carrier family 27 member 1)
